Organism: Homo sapiens
Source: miEAA, GO Annotations indirect mature

microRNAs (71):
- hsa-miR-106a-5p
- hsa-miR-106b-5p
- hsa-miR-1289
- hsa-miR-129-5p
- hsa-miR-1304-3p
- hsa-miR-143-3p
- hsa-miR-150-5p
- hsa-miR-17-5p
- hsa-miR-186-3p
- hsa-miR-20a-5p
- hsa-miR-20b-5p
- hsa-miR-23a-5p
- hsa-miR-23b-5p
- hsa-miR-2861
- hsa-miR-302a-3p
- hsa-miR-302b-3p
- hsa-miR-302c-3p
- hsa-miR-302d-3p
- hsa-miR-302e
- hsa-miR-3116
- hsa-miR-3198
- hsa-miR-335-5p
- hsa-miR-3680-5p
- hsa-miR-372-3p
- hsa-miR-373-3p
- hsa-miR-3940-5p
- hsa-miR-4294
- hsa-miR-4309
- hsa-miR-4438
- hsa-miR-4507
- hsa-miR-4534
- hsa-miR-4708-5p
- hsa-miR-4731-5p
- hsa-miR-4763-5p
- hsa-miR-4770
- hsa-miR-4772-3p
- hsa-miR-5001-3p
- hsa-miR-5089-5p
- hsa-miR-512-3p
- hsa-miR-519d-3p
- hsa-miR-520a-3p
- hsa-miR-520b-3p
- hsa-miR-520c-3p
- hsa-miR-520d-3p
- hsa-miR-520e-3p
- hsa-miR-520g-3p
- hsa-miR-520h
- hsa-miR-526b-3p
- hsa-miR-5589-5p
- hsa-miR-6088
- hsa-miR-619-5p
- hsa-miR-6504-3p
- hsa-miR-6506-5p
- hsa-miR-6514-5p
- hsa-miR-661
- hsa-miR-6747-3p
- hsa-miR-6750-3p
- hsa-miR-6778-3p
- hsa-miR-6807-5p
- hsa-miR-6817-3p
- hsa-miR-6839-3p
- hsa-miR-6873-3p
- hsa-miR-6890-3p
- hsa-miR-6894-3p
- hsa-miR-6895-3p
- hsa-miR-7110-3p
- hsa-miR-7151-3p
- hsa-miR-8055
- hsa-miR-8082
- hsa-miR-93-5p
- hsa-miR-939-3p

microRNA set: protein localization to microvillus (GO:1904106)
